# KLF7 (KLF transcription factor 7)

Organism: Homo sapiens
Source: ChEA3 tissue library, prostate
Content: genes co-expressed with the factor in samples of this tissue

Co-expressed genes (300):
RNF217, EOGT, TP63, MCC, LIMA1, NFE2L2, FLRT3, DSC3, CD44, ATP10D, TPM4, DGKA, SNAI2, SACK1B, DSE, TRAF3IP2, CDK6, MPZL2, CAST, NIPAL4, ITGA6, RBMS1, LAMC2, LPCAT2, ARL4C,
DAPP1, PLEKHA1, EXOC6B, FRMD4B, INPP4B, TMEM154, NRG1, ITGB6, MOB3B, STK24, FMNL2, ARPC2, ANO6, S100A2, PTPRK, CDH13, PALLD, SH3RF2, DST, COL17A1, B3GNT5, PKP2, CCND2, IL1RAP, KDSR,
DSP, PSTPIP2, STOM, RASSF6, ANXA8, HOXD10, TMEM40, TIPARP, TNFAIP3, ADGRF4, DUSP7, PRDM1, GPR87, S100A14, ZFP36L2, WDFY2, SERPINB1, INHBA, FOXO1, IL1A, SLC2A9, PLEKHG1, IFI16, MTSS1, ELK3,
EPAS1, FGFBP1, TGFBR1, SERPINB5, SLC20A2, ARHGAP21, GSDMC, PHLDB2, EGFR, NLGN4Y, ANXA3, FAT1, USP53, KLF5, ZBED2, TGFA, FHL2, N4BP1, NLRP1, TNS4, ZNF655, GNA15, SOWAHC, ETS1, STK17A,
ARHGEF28, ARAP2, CAV2, PELI1, WWC2, DNAAF9, DOCK9, IL4R, CLCA2, FERMT1, BNC1, ANXA1, AREG, RNF152, COL4A6, GSDME, ST6GALNAC2, SNX9, KIF13A, KANK1, ETS2, EHD2, LYST, AFAP1L2, BHLHE40,
PNRC1, LUZP1, CASP4, DRC11, MYO1B, SLMAP, IKZF2, THBS1, STON2, GJB2, CD59, RASA2, TGIF1, SH3PXD2A, GCNT4, FGD6, KLF6, PERP, RNF149, MEAK7, KLK10, SPTBN1, ACVR1, CHD7, CDH3,
GJB3, NRP2, DSG3, IRF2, PITPNC1, ZFP36L1, DUSP6, SOX7, ANXA8L1, PLXNA2, DKK3, MTAP, KLF3, PDLIM4, RBFOX2, PLAGL1, IL20RB, IFNE, CSTA, F3, CYB5R2, FAS, RAD51AP2, USP31, CRYBG1,
CREB5, CLDN1, ERC1, PHLDA1, EDN1, CLIP4, DIS3, TAB2, TMLHE, LHFPL2, TGFBR2, TPBG, ITGA2, SERPINE2, KCNK6, FNDC3B, KRT19, MAML2, CLASP1, SPART, NDE1, RND3, KRT17, ITGB8, ETV6,
FOXQ1, SDR42E1, LYLDT1, FER, SLC38A5, PLEK2, RP11-397J20.1, S100A10, SOX15, SLFN5, MACC1, PHF11, REV1, MICALL1, SERPINB13, AMIGO2, CERS3, ARHGEF3, ANXA2, SH3PXD2B, MMP28, SERPINB8, HBEGF, INPP5D, FAM110C,
PPP4R1L, DUOX1, FBXW7, GJB4, GJB6, TANK, NPAS2, PDGFC, CBLC, IL1RN, FEZ1, SESTD1, IVNS1ABP, ACSL4, ANKRD50, HACD4, SLK, IRF6, GJB5, ENTPD7, GLIPR1, ARSJ, EGR1, HOXD11, CLIC6,
SFN, BCL11A, PDPN, XDH, ATP2B4, SH3TC1, PTHLH, FSTL3, CAPNS2, RARS2, CD109, IFNGR1, PARVA, CYLD, PLAUR, GPCPD1, PTPN14, VSNL1, ADAM28, MORC3, RUNX2, AGPAT4, CAB39, ELF1, SNX33,
FILIP1L, SOS1, PIBF1, AOPEP, LAMB3, CDC50B, KCTD1, PTGS2, NFKBIZ, HECA, EMP1, BLCAP, BRWD3, INPP1, GNAQ, FBLIM1, PPP1R13L, SGMS2, MAP3K4, PDCD1LG2, SH3YL1, DEPDC7, SERPINB2, RHOQ, AUTS2
